gap junction channel activity
Bos taurus, Gene Ontology annotations

A wide pore channel activity that enables a direct cytoplasmic connection from one cell to an adjacent cell. The gap junction can pass large solutes as well as electrical signals between cells. Gap junctions consist of two gap junction hemi-channels, or connexons, one contributed by each membrane through which the gap junction passes.

Identifier: GO:0005243
Synonyms: innexin channel activity
Parent terms: is a wide pore channel activity
Child terms with annotated genes: gap junction hemi-channel activity (4); gap junction channel activity involved in cell communication by electrical coupling (6)
Aspect: molecular function
Evidence codes: IBA biological aspect of ancestor; IEA electronic annotation; ISS sequence or structural similarity

Genes annotated directly (5):
- GJA1 (gap junction protein alpha 1): enables, ISS; IBA; IEA
- GJA3 (gap junction protein alpha 3): enables, IEA; IBA
- GJB1 (gap junction protein beta 1): enables, ISS; IBA
- GJB2 (gap junction protein beta 2): enables, ISS; IBA; IEA
- GJB4 (gap junction protein beta 4): enables, IEA; IBA

Genes annotated directly: enables, IBA (8):
- GJB3 (gap junction protein beta 3)
- GJC3 (gap junction protein gamma 3)
- GJD2 (gap junction protein delta 2)
- GJA4 (gap junction protein alpha 4)
- GJC1 (gap junction protein gamma 1)
- GJB5 (gap junction protein beta 5)
- GJE1 (gap junction protein epsilon 1)
- GJA9 (gap junction protein alpha 9)

Genes annotated directly: enables, IBA; IEA (4):
- GJA10 (gap junction protein alpha 10)
- GJA8 (gap junction protein alpha 8)
- GJB6 (gap junction protein beta 6)
- GJC2 (gap junction protein gamma 2)

Further genes annotated to more specific terms (2):
- GJA5 (gap junction protein alpha 5)
- PANX3 (pannexin 3)
